# Hypoalbuminemia

Organism: Homo sapiens
Source: DisGeNET, all sources
Class: Disease or Syndrome

Score 0.3 or more (3):
ALB, IL6, TNFRSF1B

Score 0.1 to 0.3 (59):
- A2M (alpha-2-macroglobulin)
- APTX (aprataxin)
- B2M (beta-2-microglobulin)
- NPHS1 (NPHS1 adhesion molecule, nephrin)
- ACTN4 (actinin alpha 4)
- AHCY (adenosylhomocysteinase)
- ARHGDIA (Rho GDP dissociation inhibitor alpha)
- BMPR1A (bone morphogenetic protein receptor type 1A)
- COL7A1 (collagen type VII alpha 1 chain)
- CRP (C-reactive protein)
- CD55 (CD55 molecule (Cromer blood group))
- DGUOK (deoxyguanosine kinase)
- FN1 (fibronectin 1)
- GPR35 (G protein-coupled receptor 35)
- IFNGR1 (interferon gamma receptor 1)
- IL12A (interleukin 12A)
- IL12RB1 (interleukin 12 receptor subunit beta 1)
- IRF5 (interferon regulatory factor 5)
- ITGA3 (integrin subunit alpha 3)
- SMAD4 (SMAD family member 4)
- MMP1 (matrix metallopeptidase 1)
- MPI (mannose phosphate isomerase)
- MST1 (macrophage stimulating 1)
- MYO1E (myosin IE)
- PMM2 (phosphomannomutase 2)
- POU2AF1 (POU class 2 homeobox associating factor 1)
- PRF1 (perforin 1)
- PTEN (phosphatase and tensin homolog)
- PTPRO (protein tyrosine phosphatase receptor type O)
- SPIB (Spi-B transcription factor)
- TCF4 (transcription factor 4)
- TFAM (transcription factor A, mitochondrial)
- SLC35A2 (solute carrier family 35 member A2)
- NPHS2 (NPHS2 stomatin family member, podocin)
- DGAT1 (diacylglycerol O-acyltransferase 1)
- SGPL1 (sphingosine-1-phosphate lyase 1)
- SKIC3 (SKI3 subunit of superkiller complex)
- MAGI2 (membrane associated guanylate kinase, WW and PDZ domain containing 2)
- TNFSF15 (TNF superfamily member 15)
- FARSB (phenylalanyl-tRNA synthetase subunit beta)
- SLC25A13 (solute carrier family 25 member 13)
- SETX (senataxin)
- PIK3R5 (phosphoinositide-3-kinase regulatory subunit 5)
- TNPO3 (transportin 3)
- COQ2 (coenzyme Q2, polyprenyltransferase)
- FOXP3 (forkhead box P3)
- SAR1B (secretion associated Ras related GTPase 1B)
- PLCE1 (phospholipase C epsilon 1)
- OSGEP (O-sialoglycoprotein endopeptidase)
- NUP133 (nucleoporin 133)
- TDP1 (tyrosyl-DNA phosphodiesterase 1)
- PDSS2 (decaprenyl diphosphate synthase subunit 2)
- NUP107 (nucleoporin 107)
- ALG8 (ALG8 alpha-1,3-glucosyltransferase)
- MMEL1 (membrane metalloendopeptidase like 1)
- COQ8B (coenzyme Q8B)
- PLVAP (plasmalemma vesicle associated protein)
- WDR73 (WD repeat domain 73)
- CCBE1 (collagen and calcium binding EGF domains 1)

Score below 0.1, mostly text-mined (45):
- CEACAM5 (CEA cell adhesion molecule 5)
- GPT (glutamic--pyruvic transaminase)
- TNF (tumor necrosis factor)
- AFP (alpha fetoprotein)
- ARSA (arylsulfatase A)
- GPS2 (G protein pathway suppressor 2)
- SERPINA1 (serpin family A member 1)
- PTH (parathyroid hormone)
- BTBD8 (BTB domain containing 8)
- CALCA (calcitonin related polypeptide alpha)
- COMT (catechol-O-methyltransferase)
- CSF2 (colony stimulating factor 2)
- FBL (fibrillarin rRNA 2'-O-methyltransferase)
- FHIT (fragile histidine triad diadenosine triphosphatase)
- FXN (frataxin)
- GABRA1 (gamma-aminobutyric acid type A receptor subunit alpha1)
- GABRG2 (gamma-aminobutyric acid type A receptor subunit gamma2)
- IL2 (interleukin 2)
- IL10 (interleukin 10)
- INSRR (insulin receptor related receptor)
- LPL (lipoprotein lipase)
- MB (myoglobin)
- MUC1 (mucin 1, cell surface associated)
- ENPP2 (ectonucleotide pyrophosphatase/phosphodiesterase 2)
- PLA2G1B (phospholipase A2 group IB)
- SHBG (sex hormone binding globulin)
- PPP1R11 (protein phosphatase 1 regulatory inhibitor subunit 11)
- TPO (thyroid peroxidase)
- TTR (transthyretin)
- YWHAZ (tyrosine 3-monooxygenase/tryptophan 5-monooxygenase activation protein zeta)
- FGF23 (fibroblast growth factor 23)
- SELENBP1 (selenium binding protein 1)
- ADIPOQ (adiponectin, C1Q and collagen domain containing)
- NBEAL2 (neurobeachin like 2)
- SMUG1 (single-strand-selective monofunctional uracil-DNA glycosylase 1)
- PLA2G15 (phospholipase A2 group XV)
- SLC17A5 (solute carrier family 17 member 5)
- TPPP3 (tubulin polymerization promoting protein family member 3)
- CCHCR1 (coiled-coil alpha-helical rod protein 1)
- ACSS2 (acyl-CoA synthetase short chain family member 2)
- ACCS (1-aminocyclopropane-1-carboxylate synthase homolog (inactive))
- FAM168B (family with sequence similarity 168 member B)
- PLB1 (phospholipase B1)
- COPD (Pulmonary disease, chronic obstructive, severe early-onset)
- H3P14 (H3 histone pseudogene 14)

UMLS: C0239981
